Organism: Escherichia coli K-12 MG1655
Source: iModulonDB, dataset modulome
Method: independent component analysis of an RNA expression compendium
Expression variance explained: 0.29%

Member genes:
- aldA (b1415): aldehyde dehydrogenase A [Energy production and conversion]
- actP (b4067): acetate/glycolate:cation symporter [Inorganic ion transport and metabolism]
- yjcH (b4068): conserved inner membrane protein YjcH [Function unknown]
- acs (b4069): acetyl-CoA synthetase (AMP-forming) [Nucleotide transport and metabolism]

iModulon: Acetate iModulon
Function: Acetate uptake and catabolism; aldehyde catabolism; acetate/ethanol detoxification at stationary phase
Category: Carbon Metabolism
